Organism: Homo sapiens
Source: Enrichr library Rummagene signatures
Set type: gene sets mined from supplementary tables of open-access papers
Resource: https://rummagene.com/

Labelled up (18):
ABHD2, ARHGAP35, DLG5, EMP2, ENPP1, EPHA2, GNAQ, GSK3B, MECP2, NFASC, NTN1, PLCG1, PRKG1, RAP2B, RRAGD, SLC16A3, SREBF1, ZFP36L2

Gene set: PMC9538974-JCB 202111137 TableS3.xlsx-AD16 EX527 Up Genes GO BP-Unnamed 58
Study: PMC9538974
